Organism: Homo sapiens
Source: Harmonizome dataset GO Biological Process Annotations 2023
Set type: biological process
Association: gene-biological process associations from curated gene annotations
Measurement: association by literature curation

Genes (7):
PRELID1, ABCB4, CETP, ABCA3, TRIAP1, PRAP1, TSPO

Gene set: regulation of phospholipid transport
Any process that modulates the frequency, rate or extent of phospholipid transport. (Gene Ontology, GO_2001138)
Link: http://amigo.geneontology.org/amigo/term/GO_2001138
